Organism: Homo sapiens
Source: Enrichr library Elsevier Pathway Collection
Set type: genes taking part in a curated pathway
Resource: http://www.transgene.ru/disease-pathways/

Genes (14):
- CASP3 (caspase 3)
- CRYAB (crystallin alpha B)
- IKBKB (inhibitor of nuclear factor kappa B kinase subunit beta)
- MAP2K3 (mitogen-activated protein kinase kinase 3)
- MAP3K14 (mitogen-activated protein kinase kinase kinase 14)
- MAP3K5 (mitogen-activated protein kinase kinase kinase 5)
- MAPK14 (mitogen-activated protein kinase 14)
- MMP25 (matrix metallopeptidase 25)
- NFKBIA (NFKB inhibitor alpha)
- TNF (tumor necrosis factor)
- TNFRSF1A (TNF receptor superfamily member 1A)
- TNFRSF1B (TNF receptor superfamily member 1B)
- TRADD (TNFRSF1A associated via death domain)
- TRAF2 (TNF receptor associated factor 2)

Gene list: Crystallin alpha B (CRYAB) Suppresses Multiple Sclerosis
